Topors
Mus musculus, miEAA, miRTarBase mature

microRNAs (2):
- mmu-miR-290a-5p
- mmu-miR-292a-5p
